Organism: Danio rerio
Source: FishEnrichr library GO Biological Process 2018
Set type: genes annotated to a Gene Ontology biological process

Genes (53):
ahr1a ahr1b ahrra ahrrb atf4b atf5a atf5b aurkb camta1a camta1b cbfb ccnd1 cdk7 cdk9 crtc1a crtc1b crtc2 crtc3 dab2 dr1 eny2 gmeb1 hdac9b hopx jdp2a
jdp2b klf12a klf12b LOC100535468 LOC101885450 max mrgbp nfat5a paxbp1 prkcbb rpap2 smad1 smad2 smad5 sox21a sox21b sp1 sp2 sp4 ssu72 tomm20a ubp1 vgll2b zgc:113102 zgc:113377
zgc:152938 zmym2 zmym4.1

Gene set: deaf1
